retromer complex
Candidozyma auris, Gene Ontology annotations

A conserved hetero-pentameric membrane-associated complex involved in retrograde transport from endosomes to the Golgi apparatus. The budding yeast retromer comprises Vps35p, Vps29p, Vps26p, Vps5p, and Vps17p. The mammalian complex shows slight variation in composition compared to yeast, and comprises SNX1 or SNX2, SNX5 or SNX6, VPS26A or VPS26B, VPS29, and VPS35.

Identifier: GO:0030904
Parent terms: is a membrane protein complex; part of endomembrane system
Aspect: cellular component
Evidence codes: IEA electronic annotation

Genes annotated directly (1):
- CJI97_003382: part of, IEA
